Organism: Homo sapiens
Source: miEAA, NPInter mature

microRNAs (26):
hsa-miR-106b-3p, hsa-miR-4277, hsa-miR-30b-3p, hsa-miR-92a-1-5p, hsa-miR-195-3p, hsa-miR-3126-3p, hsa-miR-15a-3p, hsa-miR-19b-3p, hsa-miR-15b-3p, hsa-miR-30d-3p, hsa-miR-16-1-3p, hsa-miR-548m, hsa-miR-149-3p, hsa-miR-2115-3p, hsa-miR-511-5p, hsa-miR-30a-3p, hsa-miR-30e-3p, hsa-miR-424-3p, hsa-miR-193b-3p, hsa-miR-148b-3p, hsa-miR-892b, hsa-miR-30c-1-3p, hsa-miR-1264, hsa-miR-497-3p, hsa-miR-485-3p,
hsa-miR-6838-5p

microRNA set: TSC1
